# GOBP_POSITIVE_REGULATION_OF_CELL_CYCLE_G1_S_PHASE_TRANSITION

Organism: Mus musculus
Source: MSigDB 2026.2.Mm, GO biological process

positive regulation of cell cycle G1/S phase transition

Members (61):
- Adam17 (a disintegrin and metallopeptidase domain 17)
- Adamts1 (ADAM metallopeptidase with thrombospondin type 1 motif 1)
- Aif1 (allograft inflammatory factor 1)
- Akt1 (Akt serine/threonine kinase 1)
- Ankrd17 (ankyrin repeat domain 17)
- Anp32b (acidic nuclear phosphoprotein 32 family member B)
- Anxa1 (annexin A1)
- Apex1 (apurinic/apyrimidinic endonuclease 1)
- Ccnd1 (cyclin D1)
- Ccnd2 (cyclin D2)
- Ccnd3 (cyclin D3)
- Ccne1 (cyclin E1)
- Ccne2 (cyclin E2)
- Cdc73 (cell division cycle 73, Paf1/RNA polymerase II complex component)
- Cpap (centrosome assembly and centriole elongation protein)
- Cpsf3 (cleavage and polyadenylation specificity factor 3)
- Crebbp (CREB binding protein)
- Csf1r (colony stimulating factor 1 receptor)
- Cul4a (cullin 4A)
- Cul4b (cullin 4B)
- Cyp1a1 (cytochrome P450, family 1, subfamily a, polypeptide 1)
- Dbf4 (DBF4 zinc finger)
- Ddr2 (discoidin domain receptor family, member 2)
- Ddx3x (DEAD box helicase 3, X-linked)
- Egfr (epidermal growth factor receptor)
- Eif4g1 (eukaryotic translation initiation factor 4, gamma 1)
- Ezh2 (enhancer of zeste 2 polycomb repressive complex 2 subunit)
- Fam83d
- Fgf10 (fibroblast growth factor 10)
- Gli1 (GLI-Kruppel family member GLI1)
- Gm42742
- Kcna5 (potassium voltage-gated channel, shaker-related subfamily, member 5)
- Kmt2e (lysine (K)-specific methyltransferase 2E)
- Larp7 (La ribonucleoprotein 7, transcriptional regulator)
- Lsm10 (U7 snRNP-specific Sm-like protein LSM10)
- Lsm11 (U7 snRNP-specific Sm-like protein LSM11)
- Mblac1 (metallo-beta-lactamase domain containing 1)
- Mdm2 (MDM2 proto-oncogene)
- Mepce (methylphosphate capping enzyme)
- Mtbp (MDM2 binding protein)
- Paf1 (Paf1, RNA polymerase II complex component)
- Pim1 (Pim1, proto-oncogene, serine/threonine kinase)
- Pkp3 (plakophilin 3)
- Plcb1 (phospholipase C, beta 1)
- Plcg2 (phospholipase C, gamma 2)
- Plrg1 (pleiotropic regulator 1)
- Rdx (radixin)
- Rgcc (regulator of cell cycle)
- Rptor (regulatory associated protein of MTOR, complex 1)
- Rrm1 (ribonucleotide reductase M1)
- Rrm2 (ribonucleotide reductase M2)
- Sass6 (SAS-6 centriolar assembly protein)
- Stil (Scl/Tal1 interrupting locus)
- Stox1 (storkhead box 1)
- Stxbp4 (syntaxin binding protein 4)
- Tbx1 (T-box 1)
- Tbx2 (T-box 2)
- Tert (telomerase reverse transcriptase)
- Tfdp1 (transcription factor Dp 1)
- Trp63 (transformation related protein 63)
- Ube2e2 (ubiquitin-conjugating enzyme E2E 2)

Exact source: GO:1902808
